GOBP_CHOLINE_TRANSPORT
Homo sapiens, MSigDB 2026.2.Hs, GO biological process

choline transport

Exact source: GO:0015871

Members (18):
- FLVCR1 (FLVCR choline and heme transporter 1)
- FLVCR2 (FLVCR choline and putative heme transporter 2)
- SEC14L1 (SEC14 like lipid binding 1)
- SLC22A1 (solute carrier family 22 member 1)
- SLC22A2 (solute carrier family 22 member 2)
- SLC22A3 (solute carrier family 22 member 3)
- SLC25A48 (solute carrier family 25 member 48)
- SLC35F2 (solute carrier family 35 member F2)
- SLC35F3 (solute carrier family 35 member F3)
- SLC35F4 (solute carrier family 35 member F4)
- SLC35F5 (solute carrier family 35 member F5)
- SLC35G4 (solute carrier family 35 member G4)
- SLC44A1 (solute carrier family 44 member 1)
- SLC44A2 (solute carrier family 44 member 2 (CTL2 blood group))
- SLC44A3 (solute carrier family 44 member 3)
- SLC44A4 (solute carrier family 44 member 4)
- SLC44A5 (solute carrier family 44 member 5)
- SLC5A7 (solute carrier family 5 member 7)
